Organism: Homo sapiens
Source: KEA3, ARCHS4.coexp library
Content: genes co-expressed with the kinase across public RNA-seq samples

Co-expressed genes (300):
ZP3RP, PARGP1, TP53TG3, TRAV4, ANKRD20A5P, PGBD4, GAN, CASP2, PRIM2, TBC1D27P, SF3B5, MYO9A, TXK, FAM221B, KIF27, DDX6, KATNBL1P4, UBXN8, GPR79P, ZBTB32, CCPG1, CSPG4P10, ARHGAP11B, FAM91A1, PTCHD3P1,
ALMS1, CYCSP35, PARG, PPME1, RB1CC1, OR2C3, PDP2, TRMT2B, ADNP, COQ2, WASHC2EP, LIMD1, TMEM247, GLB1L3, ZNF839, TMEM265, ZNF160, SNX18P26, ZNF512, HTR3B, OR8B5P, EP300, SPEM1, ACSM3, PDXDC1,
NOS2P2, CERS6, BRAFP1, IQANK1, RNASE11, IL6ST, C3orf86P, CT62, POM121L9P, DCP1A, TAOK1, SMG1P2, GARIN4, PDPK2P, TEKT3, TRAV40, STRIP1, ST3GAL2, DDX5, CASP8AP2, HNRNPH1P1, TCP11L2, ALX3, OAZ3, PARP4P3,
CD99P1, PDE6B, TMOD3, SP1, BMS1P22, OFD1P6Y, TRBV29-1, CCDC150P1, CDH23, DEFB131A, LMLN, PDXDC2P, BMS1P4, NEDD1, TUBA3C, MYCLP1, HMGB3P21, GTF2IP2, CFAP20, DYNLT3P1, NBPF1, PYDC2, SEC22B, NANOS1, KRR1,
HERC1, METTL16, SLC25A24P1, TRPC5OS, MCM8, ZNF124, TXNL1, OR4N2, RPSAP65, ABHD1, LRRC37BP1, RPS26P4, USP45, TAF1, PKD1L3, LY6L, POU5F2, OR3A3, LSM11, SPECC1L-ADORA2A, OR5BK1P, BTF3L4, GIGYF2, KPNA6, MISFA,
ANKRD62P1, RGPD6, CDKAL1, CRBN, TRAV8-3, BMS1P7, MBD5, CSPG4P11, LY75-CD302, TRBJ1-1, CFL1P1, TAPT1, ATXN3L, ZNF350, FER1L5, TOR1AIP2, DUXAP8, ZNF736P9Y, PPP1R2, MORN3, CATSPERZ, WDR26, BMS1P2, CEP164P1, MRPS31P4,
TSSK1B, ZFAND4, BRF2, ANTXRLP1, CDC42EP3, CLDN2, FNBP4, CSNK1A1, DEFB109B, NFATC3, RNF169, LST1, ZBTB45P1, OR4N4, TGDS, NBPF5P, KMT2C, TUBA3D, FAM236A, SPTLC1P1, PDZK1P1, SUZ12P1, FANCM, RNPS1P1, CACNA1G,
CLUHP3, KIAA0040, PDK1, GORASP1, CCDC200, HSPA4L, SERTM2, LCOR, DEFB109D, TRPM7, KMT2A, ENSAP3, BMS1, LDHAL6B, ZNF789, FRG1HP, TTF2, ABCE1, ANTXRL, OR52B4, TRAJ43, STAG3, FAM238A, BIRC6, DRC11L,
OPRM1, ITPRIPL2, ZNF197, VPS11, MRPS31P5, TRBV29OR9-2, TRAPPC13, CCDC180, DAW1, SMG1, LEPROTL1, CLEC4M, PCBP2, CST13P, TPTE2P2, USP3, FABP5P3, PCF11, CCDC196, RIC1, IGHVII-44-2, RPL12P39, RPL23AP87, CCNYL2, BMS1P3,
ARIH1, ANKRD11, RFTN1P1, POLR1HASP, MGAT2, YTHDF3, ADAD2, BSND, MED13, HNRNPH2, NCOA3, KIZ, TAS2R1, SLC25A51P1, IBTK, ZNF518A, MAL2, SBDSP1, EDRF1, SNX27, SLC30A5, RAC1P7, DHX57, MAP3K1, NBPF6,
DIMT1, CFAP99, NBPF15, SMURF2P1, CEP95, BMS1P1, PAFAH1B2, GOLGA7, FGD5P1, ERCC4, TMEM202, DICER1, TRAJ44, MTX2, SNX18P3, CDIPTOSP, FGGY, TAS2R30, IL7R, FAM91A3P, CLDN34, GOLGA8F, TARDBP, ZBTB37, UBR2,
TUBA3E, CMTM2, TPTE, ERCC6, RHOF, NOM1, GCC2, MED13L, TOMM20P1, DUXAP9, ADK, SCAMP1, PDPR, RPS4XP5, ACTR3, BRD10, BAZ1A, ZNRF2P2, CCNJ, EIF4ENIF1, RNASE12, AEBP2, GTF2IP8, GOLGA8M, DLG1

Kinase: CSNK1G1 (casein kinase 1 gamma 1)
